# regulation of catalytic activity (GO:0050790)

Organism: Drosophila melanogaster
Source: FlyEnrichr library GO Biological Process GeneRIF
Set type: genes linked to the term through PubMed papers that mention both

Genes (21):
Cenp-C, png, PlexA, Rap1, Kdm4A, Moe, osk, CG3251, AANATL7, Slik, Cdk1, trr, flfl, otu, Iswi, Ret, brm, RNaseP:RNA, C1GalTA, gnu, p53
